Disease: IFIH1-related hereditary spastic paraplegia
Species: Homo sapiens
Database: Orphanet rare diseases and associated genes
Description: A rare pure hereditary spastic paraplegia characterized by spastic paraparesis and normal neuroimaging (no leukodystrophy or calcification in the brain). It is a slowly progressing disease in which patients present with varying degrees of toe-walking, frequent falls and a spastic gait, as well as increased tone or obvious spastic paralysis, weakness, and hyperreflexia of the lower limbs. Additional clinical features may include gross hematuria, fibrillation and atrophy of the tongue muscles, and upper limb involvement such as bilateral upper extremity weakness, hypotonia, and atrophy of the interosseous and thenar muscles in the hands. Chilblain lesions and intellectual disability are absent.
Identifier: ORPHA:689231
Parent terms: is a Autosomal dominant pure spastic paraplegia

Associated genes (1):
- IFIH1 (interferon induced with helicase C domain 1): disease-causing germline mutation(s), PMID:31427910
